Chd7 (chromodomain helicase DNA binding protein 7)
Rattus norvegicus, TFLink, small- and large-scale evidence

Targets (1):
4930488N24Rikl
